microRNA set: establishment or maintenance of microtubule cytoskeleton polarity (GO:0030951)
Species: Homo sapiens
Database: miEAA, GO Annotations indirect mature

microRNAs (85):
hsa-miR-548ap-5p hsa-miR-4739 hsa-miR-423-3p hsa-miR-548aq-5p hsa-miR-548am-5p hsa-miR-181d-5p hsa-miR-181b-5p hsa-miR-484 hsa-miR-186-3p hsa-miR-20a-5p hsa-let-7e-5p hsa-miR-99b-5p hsa-miR-4756-5p hsa-miR-92a-3p hsa-miR-548b-5p hsa-miR-10b-5p hsa-miR-186-5p hsa-miR-340-5p hsa-miR-1-3p hsa-miR-548l hsa-miR-152-3p hsa-miR-548au-5p hsa-miR-4484 hsa-miR-124-3p hsa-miR-548i
hsa-miR-559 hsa-miR-548ak hsa-miR-548a-5p hsa-miR-3675-3p hsa-miR-3136-3p hsa-miR-181c-5p hsa-miR-142-5p hsa-miR-148b-3p hsa-miR-6760-5p hsa-miR-9-5p hsa-miR-7113-5p hsa-miR-548ay-5p hsa-let-7a-5p hsa-miR-7155-3p hsa-miR-548h-5p hsa-miR-548k hsa-miR-548d-5p hsa-miR-205-5p hsa-miR-545-5p hsa-miR-34a-5p hsa-miR-548y hsa-miR-548ar-5p hsa-miR-6858-3p hsa-miR-548bb-5p hsa-miR-1303
hsa-miR-155-5p hsa-miR-548as-5p hsa-miR-15b-5p hsa-miR-548w hsa-miR-4330 hsa-miR-548o-5p hsa-miR-181a-5p hsa-miR-4276 hsa-miR-296-3p hsa-miR-8054 hsa-miR-148a-3p hsa-miR-494-3p hsa-miR-103a-3p hsa-miR-4524a-3p hsa-miR-548ab hsa-miR-6075 hsa-miR-3154 hsa-miR-4645-3p hsa-miR-3162-5p hsa-miR-548c-5p hsa-miR-18a-5p hsa-miR-21-5p hsa-miR-101-3p hsa-miR-517-5p hsa-miR-1321
hsa-miR-548ae-5p hsa-miR-548av-5p hsa-miR-16-5p hsa-miR-548ad-5p hsa-miR-4262 hsa-miR-548j-5p hsa-miR-130b-3p hsa-miR-1251-5p hsa-miR-583 hsa-miR-615-3p
